PMC7759481 F1
Homo sapiens, Enrichr library PFOCR Pathways 2023

Study: PMC7759481
Set type: genes read from a pathway figure of a published paper
Resource: https://pfocr.wikipathways.org/

Genes (19):
JUN STAT1 TBK1 OAS1G ISG15 IRF9 OAS1A TYK2 STAT2 MYD88 ATF2 IRF7 RNASEL IRF3 TRAF3 MAVS MAK OAS1 JAK1
